Organism: Homo sapiens
Source: Enrichr library Jensen COMPARTMENTS
Set type: proteins located in a subcellular compartment
Resource: http://compartments.jensenlab.org/

Genes (15):
- FXYD1 (FXYD domain containing ion transport regulator 1)
- ATP12A (ATPase H+/K+ transporting non-gastric alpha2 subunit)
- ATP1A2 (ATPase Na+/K+ transporting subunit alpha 2)
- ATP1B1 (ATPase Na+/K+ transporting subunit beta 1)
- ATP4B (ATPase H+/K+ transporting subunit beta)
- ATP1B3 (ATPase Na+/K+ transporting subunit beta 3)
- ATP1B4 (ATPase Na+/K+ transporting family member beta 4)
- FXYD2 (FXYD domain containing ion transport regulator 2)
- ATP2A2 (ATPase sarcoplasmic/endoplasmic reticulum Ca2+ transporting 2)
- ATP1A1 (ATPase Na+/K+ transporting subunit alpha 1)
- ATP1A3 (ATPase Na+/K+ transporting subunit alpha 3)
- ATP1B2 (ATPase Na+/K+ transporting subunit beta 2)
- SLC9A1 (solute carrier family 9 member A1)
- PLN (phospholamban)
- GM2A (ganglioside GM2 activator)

Gene list: cation-transporting ATPase complex
